Organism: Homo sapiens
Source: Harmonizome dataset PFOCR Pathway Figure Associations 2024
Set type: pathway
Association: protein-pathway associations extracted from figures in published literature
Measurement: association by literature curation

Genes (8):
RUNX2, CDC42, TAB1, DLX5, IL6, TGFB3, INS, IGF1

Gene list: PMC10454700__F4
Molecular Regulatory Mechanism in Multipotency and Differentiation of Wharton’s Jelly Stem Cells (Pathway Figure Optical Character Recognition, )
Study: PMC10454700
Link: https://pfocr.wikipathways.org/figures/PMC10454700__F4.html
